# KLF11 (KLF transcription factor 11)

Organism: Homo sapiens
Source: ChEA3 tissue library, circulatory
Content: genes co-expressed with the factor in samples of this tissue

Co-expressed genes (300):
ZFP3, CPEB3, GCA, EPB41L4A, RBM33, PARP6, GOSR1, AEBP2, FOXJ3, AFF3, WAC, MSL2, POGZ, ZNF790, CRTC3, NFIA, XAF1, RCOR3, LATS1, PER3, ZNF532, BICRAL, NCBP3, RNF38, QKI,
ZCCHC2, CNKSR3, NCOA1, KAT6B, NFXL1, ZNF652, C21orf91, ZNF43, TMEM212, ELK4, ATP9B, CREBBP, GUCY1A1, LDHAL6CP, RP11-47I22.4, ZCCHC14, GTF2IRD2B, KAT2B, WASL, ADAMTSL3, FIGN, KIAA1328, RBBP6, MX2, CFAP54,
SPATA6, USP42, MARK1, TTC7B, FAM228B, MYO15B, MIPOL1, NFAT5, FRK, KPNA5, SPTLC3, ASTN2, HLF, DCAF10, LRRC28, TMEM182, SEPSECS, GUCY1B1, SYT15, SIN3A, GTF2IRD2, KANSL1L, FBXO15, IL15, FSIP2,
PABIR1, FOXP2, TMEM192, B3GAT1, MBTD1, TFDP2, PHF12, AGO4, SECISBP2, FAM241A, ZBTB20, RFX3, TSC22D2, EP300, RP11-536C10.3, MEF2A, POU2F1, HERC5, ATP5F1AP10, EFCAB3, KLF8, SOX5, MAN1C1, TDRD3, PEG3,
ATF7IP, VEZF1, BKGD, INTU, TPRXL, REEP1, PGBD2, HSPBAP1, SP1, ZNF480, GATAD1, ORC4, ZFP36L1, UBXN7, MIDEAS, MTATP6P22, APCDD1, DDX3P1, NEMP2, INO80D, ZNF680, KMT5B, HECTD2, SCN7A, NEDD4,
EIF4E3, NFIB, OPHN1, JAM2, ZSCAN30, GUCY1A2, DYRK1A, LMAN1L, RPAP2, ARID1B, OLFML2A, HDAC4, CD302, CEP112, ZBTB44, NOPCHAP1, ZC3H6, CCDC169, AC004004.2, CBFA2T3, WDPCP, POU5F2, FCRL5, NHLRC2, CEP95,
NAALAD2, RPS6KA5, IFIT2, TAF8, PCMTD2, ZNF660, CFAP69, MBNL3, CYSLTR1, ZNF280D, EPC2, MAFB, IFIT1B, N4BP1, ZNF224, SFT2D2, TLCD4, USP49, ZNF506, SYT16, FAM221A, A2M, MAB21L3, MTRNR2L11, TPH2,
ABO, RP11-749H20.3, TXNIP, RP11-504P24.3, DENND6A, TERF2, MTRNR2L4, FOXN3, POTEC, KCNN3, IL5, KMT2A, ZNF507, R3HDM2, KLF3, ANKRD10, MLLT10, SRD5A1, SOS1, EPM2AIP1, GARNL3, FXYD6, MGAT4C, CCDC122, ASB4,
PIAS1, BLOC1S6, GATAD2B, SETBP1, NUDT3, EEF1AKMT3, TBC1D8B, NSUN4, RP11-526A4.1, PRDM11, MCPH1, HINFP, MEF2C, EBF1, ZDHHC15, DNM3, ALG13, RNF152, CCSER2, ZNF677, UBN2, TNRC6B, DRC8, MRTFB, ATXN7,
CBFA2T2, LDLRAD4, FMR1, ATP10B, IQCF3, CREB5, MED13L, CCDC171, PLSCR1, GRIA1, SSBP2, IKZF5, BAZ2B, SHISA9, DIP2C-AS1, DPY19L1P1, ZNF704, STOM, EIF2AK2, ZNF678, NFATC3, RREB1, MTRFR, FCHO2, AGBL3,
ZNF471, WTIP, SRRM2, MSI2, MTND4P32, LCLAT1, TMEM45A, RFTN2, MAGEE2, MKNK1, FILIP1L, NAF1, CIPC, CH507-9B2.9, LRRC37B, RNF180, SMAD9, STK33, GOLGA8J, HLA-DQA1, SLC12A7, PIAS2, PRDM2, CLK4, ZBTB34,
CAMK1D, VAMP4, TRAPPC3L, KRABD5, AGT, PRR3, NUP214, LGALSL, NUDT16L2P, BCO2, FAM120C, CASD1, YTHDC1, GPATCH8, GAB3, ZFP14, PLP1, OTUD4, CYP7B1, AFF1, HTN1, TRIM44, NRXN1, ADAP2, ERBB3
